# tRNA acetylation

Organism: Homo sapiens
Source: Gene Ontology annotations
Aspect: biological process
Evidence codes: IBA biological aspect of ancestor; IEA electronic annotation

The modification of tRNA structure by addition of an acetyl group to tRNA. An acetyl group is CH3CO-, derived from acetic [ethanoic] acid.

Genes annotated directly (1):
- NAT10 (N-acetyltransferase 10): involved in, IBA; IEA

Identifier: GO:0051391
Parent terms: is a tRNA modification; is a RNA acetylation
